# GOBP_MYOBLAST_MIGRATION

Organism: Homo sapiens
Source: MSigDB 2026.2.Hs, GO biological process

myoblast migration

Members (8):
ITGB1BP1 SIX1 AKIRIN1 MEGF10 ANXA1 MSTN ROCK1 THBS4

Exact source: GO:0051451
